GO term: corticotropin-releasing hormone activity
Species: Gallus gallus
Database: Gene Ontology annotations
Description: The action characteristic of corticotropin-releasing hormone (CRH), any of a number of peptides released by the mammalian hypothalamus into the hypophyseal-portal circulation in response to neural and/or chemical stimuli. Upon receptor binding, CRH increases the rate of corticotropin secretion by the anterior pituitary.
Identifier: GO:0017045
Synonyms: adrenocorticotropin-releasing hormone
Parent terms: is a hormone activity
Aspect: molecular function
Evidence codes: IBA biological aspect of ancestor; IEA electronic annotation

Genes annotated directly (1):
- LOC121110414 (corticoliberin-like): enables, IBA; IEA
